Organism: Homo sapiens
Source: Harmonizome dataset DISEASES Text-mining Gene-Disease Association Evidence Scores
Set type: disease
Association: gene-disease associations from automated text-mining of biomedical literature
Measurement: association by text-mining

Genes (45):
F5, PLAT, VEGFA, MTHFR, PROS1, F2, SERPINC1, OR3A1, IL6, OPTC, KCNJ10, SERPINA10, PLG, PITX1, VEGFB, PADI4, SERPIND1, F8, SERPINF1, BCAM, CCL2, ICAM1, HRG, GADD45G, EHF,
SLC16A4, PGF, VKORC1, SERPINE1, PRB3, WDR20, EPHB4, EFNB2, FRZB, CYP11B1, POU2F3, AQP4, KDR, OR10K2, G6PD, OR4F29, F7, EPHA2, COX5A, VCL

Gene list: central retinal vein occlusion
